Organism: Saccharomyces cerevisiae S288C
Source: Saccharomyces Genome Database phenotype annotations

Genes whose perturbation gives this phenotype (5):
- RAD6 (E2 ubiquitin-conjugating protein RAD6): null, classical genetics, delay in the degradation of folding-defective Pho8p fused to an ER-anchoring fragment of Rtn1p after PMID:29861160
- UBR1 (E3 ubiquitin-protein ligase UBR1): null, classical genetics, delay in the degradation of folding-defective Pho8p fused to an ER-anchoring fragment of Rtn1p after PMID:29861160; null, classical genetics, delay in the degradation of cytosolic luciferase with destabilizing mutations after induction of mis PMID:29861160; null, classical genetics, delay in the degradation of folding-defective CPY* fused to an ER-anchoring fragment of Rtn1p after  PMID:29861160
- ROQ1 (Roq1p): null, classical genetics, delay in the degradation of cytosolic luciferase with destabilizing mutations after induction of mis PMID:29861160; null, classical genetics, delay in the degradation of folding-defective CPY* fused to an ER-anchoring fragment of Rtn1p after  PMID:29861160; null, classical genetics, delay in the degradation of folding-defective Pho8p fused to an ER-anchoring fragment of Rtn1p after PMID:29861160
- NMA111 (Nma111p): null, classical genetics, delay in the degradation of folding-defective Pho8p fused to an ER-anchoring fragment of Rtn1p after PMID:29861160; null, classical genetics, delay in the degradation of cytosolic luciferase with destabilizing mutations after induction of mis PMID:29861160; null, classical genetics, delay in the degradation of folding-defective CPY* fused to an ER-anchoring fragment of Rtn1p after  PMID:29861160
- CDC48 (AAA family ATPase CDC48): conditional, classical genetics, semi-permissive temperature (30°C), delay in the degradation of folding-defective Pho8p fused to an ER-anchoring fragment of Rtn1p after PMID:29861160

Phenotype: protein/peptide accumulation: increased (tunicamycin)
Parent terms: is a protein/peptide accumulation: increased
